# platelet alpha granule lumen

Organism: Macaca mulatta
Source: Gene Ontology annotations
Aspect: cellular component
Evidence codes: IEA electronic annotation

The volume enclosed by the membrane of the platelet alpha granule.

Genes annotated directly: located in, IEA (7):
- F5 (coagulation factor V)
- ACTN1 (actinin alpha 1)
- ACTN2 (actinin alpha 2)
- F8 (coagulation factor VIII)
- TGFB2 (transforming growth factor beta 2)
- TGFB3 (transforming growth factor beta 3)
- TGFB1 (transforming growth factor beta 1)

Identifier: GO:0031093
Synonyms: platelet alpha-granule lumen
Parent terms: is a secretory granule lumen; part of platelet alpha granule
